Set: 16247478-Table1
Species: Homo sapiens
Database: Harmonizome dataset GeneSigDB Published Gene Signatures
Study: PMID:16247478
Link: http://genesigdb.org/genesigdb/signaturedetail.jsp?signatureId=16247478-Table1
Set type: PubMedID
Association: gene-PubMedID associations by PubMedID of publication reporting gene signature
Measurement: association by data aggregation

Genes (59):
TNFAIP8 STAT1 ITGA2 PCNA NFE2L1 FAS TNFRSF8 CCL3 EP300 CCNE2 CDKN1A ENC1 CRAT DDIT3 SGK1 PTPN11 DDB2 FCN3 TGFBR3 SIPA1 TFDP2 TANK KRT8 TRAF1 CFLAR
CDKN1C NFKBIE UQCRC2 CDK6 PLOD3 CASP1 CCNF CCT7 SMAD3 BATF COL6A2 KRT14 GDF15 COL4A2 CCNG1 IFNGR1 CCNK RRM2B NUPR1 MSH2 TP53I3 TNFAIP3 TNFSF10 MAP7 CCNI
NCOA3 COX7B PLAU NFKB2 NFKB1 CCT4 CCT3 KRT19 PPM1D
